cabergoline
Homo sapiens, Harmonizome dataset CTD Gene-Chemical Interactions

An N-acylurea that is (8R)-ergoline-8-carboxamide in which the hydrogen attached to the piperidine nitrogen (position 6) is substituted by an allyl group and the hydrogens attached to the carboxamide nitrogen are substituted by a 3-(dimethylamino)propyl group and an N-ethylcarbamoyl group. A dopamine D2 receptor agonist, cabergoline is used in the management of Parkinson's disease and of disorders associated with hyperprolactinaemia. (Chemical Entities of Biological Interest Ontology, CHEBI_3286)

Link: http://ctdbase.org/detail.go?type=chem&acc=C047047
Set type: chemical
Association: gene-chemical associations by manual literature curation
Measurement: association by literature curation

Genes (3):
GDNF, NGF, PRL
